Organism: Mus musculus (genes given as human orthologs)
Source: Harmonizome dataset MPO Gene-Phenotype Associations
Set type: phenotype
Association: gene-phenotype associations from phenotyping studies of knockout mice
Measurement: association by various assays depending on phenotype

Genes (56):
TMEM100, DICER1, CASP8, SOX7, APH1A, TEK, PLPP3, MAPK7, MYL7, PTPRB, HAND1, CCM2, POGLUT1, TTN, FZD5, FN1, TGFBR1, UBR4, PTPRJ, DLL4, OVOL2, NSDHL, JAG1, RECK, SMAD5,
CHM, EFNB2, TBX20, MIB1, ATP7A, SLC8A1, WASF2, UBR5, CUBN, RASIP1, PIK3CA, HIF1A, FLT4, RUNX1, CCNF, FOXO1, MAP3K7, SLC34A2, ARAP3, PAK4, MAP3K3, KAT7, ACVRL1, PTK2, FBXW7,
MAPK14, WNK1, PTPN11, ZMIZ1, RBPJ, EPHB4

Set: abnormal vitelline vascular remodeling
anomaly in the conversion of the primary (honeycomb-like) vascular plexus of the yolk sac into a mature vascular network (Mammalian Phenotype Ontology, MP_0004076)
Link: http://www.informatics.jax.org/searches/Phat.cgi?id=MP:0004076
